Disease: hereditary spastic paraplegia 72B
Species: Homo sapiens
Database: Rat Genome Database disease ontology annotations
Description: A hereditary spastic paraplegia that has material basis in compound heterozygous mutation in the REEP2 gene on chromosome 5q31.
Identifier: DOID:0070642
Synonyms: autosomal recessive spastic paraplegia type 72; spastic paraplegia 72, autosomal recessive; spastic paraplegia 72B; spastic paraplegia 72B, autosomal recessive; SPG72B
Parent terms: is a autosomal recessive disease; is a hereditary spastic paraplegia
Evidence codes: IAGP association of genotype and phenotype

Genes annotated directly (1):
- REEP2 (receptor accessory protein 2): IAGP from ClinVar; IAGP from OMIM; IAGP from ClinVar PMID:25741868
